RNF128 (Homo sapiens): relations recorded in MSigDB transcription factor motif sets

RNF128 has its expression controlled by ARNT; ESRRA; ETS2; FOXD3; FOXF2; JUN; MAX; MYC; MYCN; MYOD1; NFE2L1; NR3C1; PAX2; PAX4; PBX1; PPARA; SP1; STAT6; TCF3.